Organism: Rattus norvegicus
Source: miEAA, GO Annotations indirect mature

microRNAs (2):
- rno-miR-101b-3p
- rno-miR-145-5p

microRNA set: positive regulation of necrotic cell death (GO:0010940)
